female pregnancy
Rattus norvegicus, Gene Ontology annotations

The set of physiological processes that allow an embryo or foetus to develop within the body of a female animal. It covers the time from fertilization of a female ovum by a male spermatozoon until birth.

Identifier: GO:0007565
Synonyms: gestation
Parent terms: is a multi-organism reproductive process; is a multi-multicellular organism process
Child terms with annotated genes: embryo implantation (70); maternal process involved in female pregnancy (100); embryonic process involved in female pregnancy (10)
Aspect: biological process
Evidence codes: IBA biological aspect of ancestor; IEA electronic annotation; IEP expression pattern; IMP mutant phenotype; ISO sequence orthology; ISS sequence or structural similarity; NAS non-traceable author statement; TAS traceable author statement

Genes annotated directly (114):
- Abcb1a (ATP binding cassette subfamily B member 1A): involved in, IEP PMID:27335130
- Abcc2 (ATP binding cassette subfamily C member 2): involved in, IEP PMID:15917434
- Abcc8 (ATP binding cassette subfamily C member 8): involved in, IEP PMID:21527399
- Ace (angiotensin I converting enzyme): involved in, IEP PMID:17977916
- Adipor2 (adiponectin receptor 2): involved in, IEP PMID:15855268
- Adm (adrenomedullin): involved in, IEP PMID:16260338
- Adra2a (adrenoceptor alpha 2A): involved in, IMP PMID:19450576
- Adra2b (adrenoceptor alpha 2B): involved in, IMP PMID:19450576
- Adra2c (adrenoceptor alpha 2C): involved in, IMP PMID:19450576
- Adrb2 (adrenoceptor beta 2): involved in, IEP PMID:7977723; IEP PMID:9065180
- Agt (angiotensinogen): involved in, IEP PMID:17977916
- Ahr (aryl hydrocarbon receptor): involved in, IEP PMID:21666223
- Akr1c3 (aldo-keto reductase family 1, member C3): involved in, IEP PMID:9202232
- Aqp2 (aquaporin 2): involved in, IEP PMID:18293204
- Aqp4 (aquaporin 4): involved in, IEP PMID:18579859
- Arg1 (arginase 1): involved in, IEP PMID:7649538
- Atp7a (ATPase copper transporting alpha): involved in, IEP PMID:28089327
- Cad (carbamoyl-phosphate synthetase 2, aspartate transcarbamylase, and dihydroorotase): involved in, IEP PMID:6020217
- Cald1 (caldesmon 1): involved in, TAS PMID:12388473
- Capn2 (calpain 2): involved in, IEP PMID:24271063
- Cd38 (CD38 molecule): involved in, IEP PMID:14998907
- Cfc1 (cryptic, EGF-CFC family member 1): involved in, IEP PMID:31418961
- Cldn4 (claudin 4): involved in, IEP PMID:19555995
- Clock (clock circadian regulator): involved in, IEP PMID:21771885
- Comt (catechol-O-methyltransferase): involved in, IMP PMID:18042640
- Corin (corin, serine peptidase): involved in, ISS; ISO
- Cp (ceruloplasmin): involved in, IEP PMID:28089327
- Cuzd1 (CUB and zona pellucida-like domains 1): involved in, TAS PMID:10542259; NAS PMID:20011424
- Cyp2d2 (cytochrome P450, family 2, subfamily d, polypeptide 2): involved in, IEP PMID:18342837
- Cyp2d4 (cytochrome P450, family 2, subfamily d, polypeptide 4): involved in, IEP PMID:18342837
- Cyp2j4 (cytochrome P450, family 2, subfamily j, polypeptide 4): involved in, IEP PMID:17138762
- Cyp3a9 (cytochrome P450, family 3, subfamily a, polypeptide 9): involved in, IEP PMID:12606633
- Dhodh (dihydroorotate dehydrogenase): involved in, IEP PMID:1476792
- Erbb2 (erb-b2 receptor tyrosine kinase 2): involved in, IEP PMID:21186272
- Erbb4 (erb-b2 receptor tyrosine kinase 4): involved in, IEP PMID:21186272
- Ets1 (ETS proto-oncogene 1, transcription factor): involved in, IEP PMID:18439600
- Fgfr1 (Fibroblast growth factor receptor 1): involved in, IEP PMID:7789341
- Flt1 (Fms related receptor tyrosine kinase 1): involved in, IEP PMID:20026766
- Fos (Fos proto-oncogene, AP-1 transcription factor subunit): involved in, IEP PMID:12080023
- Fosb (FosB proto-oncogene, AP-1 transcription factor subunit): involved in, IEP PMID:12080023
- Fosl1 (FOS like 1, AP-1 transcription factor subunit): involved in, IEP PMID:12080023
- Fosl2 (FOS like 2, AP-1 transcription factor subunit): involved in, IEP PMID:12080023
- Gapdh (glyceraldehyde-3-phosphate dehydrogenase): involved in, IEP PMID:27312951
- Gc (vitamin D binding protein): involved in, IEP PMID:217634
- Gh1 (growth hormone 1): involved in, IEP PMID:18208550
- Ghsr (growth hormone secretagogue receptor): involved in, IEP PMID:20814072
- Gip (gastric inhibitory polypeptide): involved in, IEP PMID:7716131
- Gjb2 (gap junction protein, beta 2): involved in, IEP PMID:8612484; IEP PMID:9389525
- Gnrh1 (gonadotropin releasing hormone 1): involved in, IEP PMID:17283369
- Got2 (glutamic-oxaloacetic transaminase 2): involved in, IEP PMID:27317891
- Hfe (homeostatic iron regulator): involved in, IEP PMID:15082582
- Hpgd (15-hydroxyprostaglandin dehydrogenase): involved in, IEP PMID:3338612; ISS; IBA; IEA; 1 more
- Hsd11b2 (hydroxysteroid 11-beta dehydrogenase 2): acts upstream of or within, ISO | involved in, IEP PMID:19050325
- Hspb1 (heat shock protein family B (small) member 1): involved in, IEP PMID:21900647
- Igf1 (insulin-like growth factor 1): involved in, IEP PMID:17123939
- Igf2 (insulin-like growth factor 2): involved in, IEP PMID:19776249
- Igfbp2 (insulin-like growth factor binding protein 2): involved in, IEP PMID:17123939
- Igfbp3 (insulin-like growth factor binding protein 3): involved in, IEP PMID:9449625
- Igfbp5 (insulin-like growth factor binding protein 5): involved in, IEA; ISO
- Il11ra1 (interleukin 11 receptor subunit alpha 1): involved in, IEA
- Il1rn (interleukin 1 receptor antagonist): involved in, IEP PMID:14603373
- Il4 (interleukin 4): involved in, IEP PMID:19617880
- Irf1 (interferon regulatory factor 1): involved in, IEP PMID:17651018
- Itga2 (integrin subunit alpha 2): involved in, IEP PMID:20959644
- Itga5 (integrin subunit alpha 5): involved in, IEP PMID:17715430
- Junb (JunB proto-oncogene, AP-1 transcription factor subunit): involved in, IEP PMID:12080023
- Kras (KRAS proto-oncogene, GTPase): involved in, IEP PMID:1570348
- Lep (leptin): involved in, IEP PMID:21303957
- Lepr (leptin receptor): involved in, IEP PMID:12297537; IEP PMID:15905318
- Lipe (lipase E, hormone sensitive type): involved in, IEP PMID:16328496
- Maged2 (MAGE family member D2): involved in, IEA; ISO
- Mapt (microtubule-associated protein tau): involved in, IEP PMID:22884690
- Mmp2 (matrix metallopeptidase 2): involved in, IEP PMID:15044600; IEA
- Mmp3 (matrix metallopeptidase 3): involved in, IEP PMID:15672041
- Mta1 (metastasis associated 1): involved in, IEP PMID:25217305
- Muc1 (mucin 1, cell surface associated): involved in, IEP PMID:13677617
- Nampt (nicotinamide phosphoribosyltransferase): involved in, IEP PMID:17641280
- Nodal (nodal growth differentiation factor): involved in, IEP PMID:31418961
- Nos1 (nitric oxide synthase 1): involved in, IEP PMID:20630934; IEP PMID:23283939
- Nos3 (nitric oxide synthase 3): involved in, IEP PMID:15642797; IEP PMID:20630934
- Nppa (natriuretic peptide A): involved in, ISS; IEA; ISO
- Nr3c1 (nuclear receptor subfamily 3, group C, member 1): involved in, IEP PMID:21744335
- Nrg1 (neuregulin 1): involved in, IEP PMID:21186272
- Oxt (oxytocin/neurophysin I prepropeptide): involved in, IEP PMID:18936075
- Oxtr (oxytocin receptor): involved in, IEP PMID:16832906
- Pappa (pappalysin 1): involved in, IEP PMID:2423447
- Pgf (placental growth factor): involved in, IEP PMID:16131818
- Plec (plectin): involved in, IEP PMID:12389737
- Pnoc (prepronociceptin): involved in, IEP PMID:20237332
- Prl7a3 (prolactin family 7, subfamily A, member 3): involved in, NAS PMID:10657001; IBA
- Prl8a2 (prolactin family 8, subfamily A, member 2): involved in, IEP PMID:7679108
- Prl8a5 (prolactin family 8, subfamily A, member 5): involved in, IEP PMID:7654370; IBA
- Psg19 (pregnancy specific glycoprotein 19): involved in, IEP PMID:8068638
- Ptger4 (prostaglandin E receptor 4): involved in, IEP PMID:14634592
- Ramp2 (receptor activity modifying protein 2): involved in, IEP PMID:12801991
- Rara (retinoic acid receptor, alpha): involved in, IEP PMID:18342837
- Reg3b (regenerating family member 3 beta): involved in, IEP PMID:7758828
- Rxra (retinoid X receptor alpha): involved in, IEP PMID:16135695
- Sfrp4 (secreted frizzled-related protein 4): involved in, IEP PMID:16540541
- Slc19a1 (solute carrier family 19 member 1): involved in, IEP PMID:18776693
- Slc2a1 (solute carrier family 2 member 1): involved in, IEP PMID:21744335
- Slc38a1 (solute carrier family 38, member 1): involved in, IEP PMID:19892400
- Slc38a2 (solute carrier family 38, member 2): involved in, IEP PMID:19892400
- Slc38a3 (solute carrier family 38, member 3): involved in, IEP PMID:19892400
- Sphk1 (sphingosine kinase 1): involved in, IEP PMID:18723875
- Sphk2 (sphingosine kinase 2): involved in, IEP PMID:18723875
- Tgfb1 (transforming growth factor, beta 1): involved in, IEP PMID:15927076; IEA
- Tgfb2 (transforming growth factor, beta 2): involved in, IEP PMID:15927076; IEA
- Tgfb3 (transforming growth factor, beta 3): involved in, IEP PMID:15927076; IEA
- Tpbpa (trophoblast specific protein alpha): involved in, NAS PMID:10775187
- Ucn (urocortin): involved in, IEP PMID:17391780
- Umps (uridine monophosphate synthetase): involved in, IEP PMID:1476792
- Uprt (uracil phosphoribosyltransferase homolog): involved in, IEP PMID:1476792
- Vegfa (vascular endothelial growth factor A): involved in, IEP PMID:16959835

Genes annotated directly: acts upstream of or within, ISO (7):
- Mir21 (microRNA 21)
- Fam170a (family with sequence similarity 170, member A)
- Epn1 (Epsin 1)
- Stat5a (signal transducer and activator of transcription 5A)
- Stat5b (signal transducer and activator of transcription 5B)
- Thbd (thrombomodulin)
- Sult1e1 (sulfotransferase family 1E member 1)

Genes annotated directly: involved in, ISO (4):
Crh, Crhbp, Endou, Lgals5

Genes annotated directly: involved in, IBA (16):
- Prl8a4 (prolactin family 8, subfamily A, member 4)
- Prl4a1 (prolactin family 4, subfamily A, member 1)
- Prl5a1 (prolactin family 5, subfamily A, member 1)
- Prl2b1 (prolactin family 2, subfamily B, member 1)
- Prl7d1 (prolactin family 7, subfamily D, member 1)
- Prl3b1 (prolactin family 3, subfamily B, member 1)
- Prl7b1 (prolactin family 7, subfamily B, member 1)
- Prl3c1 (prolactin family 3, subfamily C, member 1)
- Prl8a7 (prolactin family 8, subfamily A, member 7)
- Prl6a1 (prolactin family 6, subfamily A, member 1)
- Prl8a9 (prolactin family 8, subfamily A, member 9)
- Prl3d4 (prolactin family 3, subfamily D, member 4)
- Prl3d1l1 (prolactin family 3, subfamily D, member 1 like 1)
- Prl2a1 (prolactin family 2, subfamily A, member 1)
- Prl (prolactin)
- Prl7c1 (prolactin family 7, subfamily c, member 1)

Further genes annotated to more specific terms (153):
Hsd17b7, Mtor, Tead4, Cited2, Mir26a1, Mirlet7b, Mirlet7d, Ccl2, Plau, Hspg2, Ndrg3, Klf1, Sod1, Pla2g6, Angpt2, Prdx3, Cyp11a1, Ptgs2, Ctsl, Reck, Ptger2, Fas, Bsg, Pzp2, Dcaf13,
Esr1, Ptn, Mirlet7a-2, Smad2, Ctsb, Agrp, Ube2a, Exoc1, Ptgis, Ptger3, Ihh, Acod1, Tgfbr2, Park7, Arid1a, Grn, Cd36, Parp2, Ghrl, Mirlet7c-1, Fut7, Hif1a, Mir143, Men1, Dazap1,
Aplf, Wnt4, Akr1b1, Trim28, Polr1b, Lif, Pcsk5, Akt1, Sp3, Calca, Mmp9, Serpine1, Ndp, Bmpr2, Adcy7, Parp1, Mirlet7c-2, Ptgfr, Cbs, LOC134486712, Vim, Klf9, Tppp3, Dedd, Fkbp4,
Ubtfl1, Nlrp5, Vmp1, Arg2, Tcf23, Pgr, Rxrb, Tgfbr1, Ar, Mmp7, Cst3, Med1, Mug1, Ggn, Serpine2, Sostdc1, Ube2q1, Ddr1, Epo, Ldoc1, Alas2, Csmd1, Kiss1, Dsg1, Ifi27,
Emp2, Hsd3b1, Mapk3, Nr2f2, Ints1, Mapk1, Sp1, Gja1, Kpna6, Errfi1, Akap5, Ace2, Itgb1, Abcg2, Ppat, Ooep, Cdh1, Stc1, Stox2, Npff, Vdr, Tmed2, Lamb1, Hsf1, Mir20a,
Smad3, Prdm1, Mirlet7a1, Igfbp7, Pla2g4a, Prnp, Itga3, Tle6, Itgb4, Dsg2, Prdm14, Cnr1, Hmx3, Epor, Prss29, Atr, Havcr2, Rgs2, Ppard, Mst1, Acsl4, Fbln1, Pam, Ash1l, Cd36l1,
Stc2, A1cf, Itgb3
